Pathway: Fondaparinux Action Pathway
Species: Rattus norvegicus
Database: SMPDB, Enrichment Map gene sets
Identifier: SMP0000273
Note: members projected from human orthologs

Genes (19):
- F9 (coagulation factor IX)
- Fgg (fibrinogen gamma chain)
- F3 (coagulation factor III, tissue factor)
- Fga (fibrinogen alpha chain)
- Klkb1 (kallikrein B1)
- Vkorc1 (vitamin K epoxide reductase complex, subunit 1)
- F13b (coagulation factor XIII B chain)
- F7 (coagulation factor VII)
- Plg (plasminogen)
- F13a1 (coagulation factor XIII A1 chain)
- F8 (coagulation factor VIII)
- Ggcx (gamma-glutamyl carboxylase)
- F10 (coagulation factor X)
- Col1a1 (collagen type I alpha 1 chain)
- Plat (plasminogen activator, tissue type)
- Fgb (fibrinogen beta chain)
- F2 (coagulation factor II, thrombin)
- Serpinc1 (serpin family C member 1)
- F12 (coagulation factor XII)
